# ALS2CR12

Organism: Homo sapiens
Source: miEAA, miRTarBase mature

microRNAs (1):
- hsa-miR-1236-3p
